# beta-D-galactose catabolic process via UDP-galactose, Leloir pathway

Organism: Candida albicans SC5314
Source: Gene Ontology annotations
Aspect: biological process
Evidence codes: IBA biological aspect of ancestor

The chemical reactions and pathways resulting in the breakdown of beta-D-galactose, via the intermediate UDP-galactose.

Genes annotated directly (1):
- GAL7 (UDP-glucose:hexose-1-phosphate uridylyltransferase): involved in, IBA

Identifier: GO:0033499
Synonyms: galactose breakdown via UDP-galactose; galactose catabolism via UDP-galactose; galactose degradation via UDP-galactose; Leloir Pathway
Parent terms: is a galactose catabolic process; is a organophosphate metabolic process; is a carbohydrate derivative metabolic process
